# Cognitive Therapy

Organism: Homo sapiens
Source: Enrichr library PhenGenI Association 2021
Set type: genes mapped to variants associated with a trait
Resource: https://www.ncbi.nlm.nih.gov/gap/phegeni

Genes (22):
AHCTF1P1, ARL5A, ELL2P4, ERG, GAP43, HSPE1P20, LINC00620, LINC02393, LINC03042, MIR891A, MMAA, NEB, PES1P1, PLPPR5, RPS20P22, RPS2P27, SMAD1-AS2, SNX7, TBR1, VAV3, WNT7A, YBX1P3
